Organism: Xenopus tropicalis
Source: Alliance of Genome Resources disease annotations
Evidence codes: IEA electronic annotation

Associated genes (1):
- fancc: implicated via orthology, IEA based on FANCC (Hsa), Fancc (Mmu)

Disease: Fanconi anemia complementation group C
A Fanconi anemia that has material basis in homozygous or compound heterozygous mutation in the FANCC gene on chromosome 9q22.
Identifier: DOID:0111087
Synonyms: FA3; FAC; FACC; FANCC; FANCONI ANEMIA, GROUP C; FANCONI PANCYTOPENIA, TYPE 3
Parent terms: is a autosomal recessive disease; is a Fanconi anemia
